# GW813360X

Organism: Homo sapiens
Source: Probes & Drugs

Targets (8):
- ERBB3 (erb-b2 receptor tyrosine kinase 3): inhibitor; biochemical pActivity 6.02
- GSK3A (glycogen synthase kinase 3 alpha): biochemical pActivity 6.2
- MAP3K1 (mitogen-activated protein kinase kinase kinase 1): inhibitor; biochemical pActivity 5.98
- MAP2K5 (mitogen-activated protein kinase kinase 5): inhibitor; biochemical pActivity 5.66
- BCR (BCR activator of RhoGEF and GTPase): inhibitor; biochemical pActivity 6.18
- ABL1 (ABL proto-oncogene 1, non-receptor tyrosine kinase): inhibitor; biochemical pActivity 5.69
- GSK3B (glycogen synthase kinase 3 beta): biochemical pActivity 6.2
- ABL2 (ABL proto-oncogene 2, non-receptor tyrosine kinase): inhibitor; biochemical pActivity 6.06
